PKNOX2 (Homo sapiens): relations recorded in curated interaction databases

PKNOX2 interacts with ALDH7A1 (BioGRID) [PMID 33961781]; ARFIP2 (IntAct/BioGRID) [PMID 32296183]; BMP2K (IntAct) [PMID 35452674]; C10orf88 (IntAct/BioGRID) [PMID 32296183]; C1orf216 (IntAct/BioGRID) [PMID 32296183]; C5orf24 (IntAct/BioGRID) [PMID 28514442, 33961781]; CCDC116 (IntAct/BioGRID) [PMID 32296183]; CCDC120 (IntAct/BioGRID) [PMID 28514442, 33961781]; CCDC185 (IntAct/BioGRID) [PMID 32296183]; CCDC196 (IntAct/BioGRID) [PMID 32296183]; CENPP (IntAct/BioGRID) [PMID 32296183]; CREBL2 (IntAct/BioGRID) [PMID 32296183]; CSTF2T (IntAct/BioGRID) [PMID 32296183]; CTTNBP2 (IntAct/BioGRID) [PMID 32296183]; CTTNBP2NL (IntAct/BioGRID) [PMID 32296183]; DDA1 (IntAct/BioGRID) [PMID 32296183]; DNAAF8 (IntAct/BioGRID) [PMID 28514442, 33961781]; ENKD1 (IntAct/BioGRID) [PMID 32296183]; FAM110B (IntAct/BioGRID) [PMID 32296183]; FHL2 (IntAct/BioGRID) [PMID 32296183]; FOS (IntAct) [PMID 20195357]; GRIPAP1 (BioGRID) [PMID 33961781]; HGS (IntAct/BioGRID) [PMID 32296183]; HNRNPL (BioGRID) [PMID 28611215]; HOXB1 (BIND/HPRD) [PMID 11972344].
PKNOX2 interacts with IQGAP1 (IntAct/BioGRID) [PMID 32296183]; LMX1B (IntAct/BioGRID) [PMID 26186194, 28514442, 33961781]; MBD3 (IntAct/BioGRID) [PMID 32296183]; MCRS1 (IntAct/BioGRID) [PMID 32296183]; MYO15B (BioGRID) [PMID 32296183]; NRIP1 (IntAct/BioGRID) [PMID 32296183]; NUP54 (IntAct/BioGRID) [PMID 32296183]; NUP58 (IntAct/BioGRID) [PMID 32296183]; PBX1 (BIND/IntAct/BioGRID) [PMID 11972344, 20211142, 33961781]; PBX2 (BioGRID) [PMID 33961781]; PBX3 (BioGRID) [PMID 33961781]; PBX4 (IntAct/BioGRID) [PMID 32296183, 33961781]; PCNA (BIND) [PMID 11972344]; PICK1 (IntAct/BioGRID) [PMID 32296183]; SLC26A6 (BioGRID) [PMID 33961781]; SMARCD1 (IntAct/BioGRID) [PMID 32296183]; STK16 (IntAct/BioGRID) [PMID 32296183]; TRIB3 (IntAct/BioGRID) [PMID 32296183]; TSG101 (IntAct/BioGRID) [PMID 32296183]; USHBP1 (IntAct/BioGRID) [PMID 32296183]; VPS37C (IntAct/BioGRID) [PMID 32296183]; VWA5A (IntAct/BioGRID) [PMID 28514442, 33961781]; YAP1 (IntAct/BioGRID) [PMID 35044719].